dilated pulmonary trunk
Mus musculus, Mouse Genome Informatics, Mammalian Phenotype annotations of single-gene genotypes

the luminal space of the pulmonary trunk is increased in volume or area, usually with an increase of contained fluid

Identifier: MP:0010649
Synonyms: dilated pulmonary trunks; pulmonary trunk dilation
Parent terms: is a abnormal pulmonary trunk morphology; is a dilated vasculature

Genes whose perturbation gives this phenotype (1):
- Pax3 (paired box 3): Pax3<tm1(FOXO1A)Gcg>/Pax3<+> PMID:12242297
